# Dysuria

Organism: Rattus norvegicus
Source: Rat Genome Database disease ontology annotations
Evidence codes: ISO sequence orthology

Painful URINATION. It is often associated with infections of the lower URINARY TRACT.

Genes annotated directly (4):
- Gbe1 (1,4-alpha-glucan branching enzyme 1): ISO from ClinVar PMID:14755501
- Kmt2a (lysine methyltransferase 2A): ISO from ClinVar
- Abca4 (ATP binding cassette subfamily A member 4): ISO from ClinVar PMID:11017087
- Frrs1l (ferric-chelate reductase 1-like): ISO from ClinVar PMID:23056405

Identifier: DOID:9006846
Parent terms: is a Lower Urinary Tract Symptoms
